ribose-5-phosphate isomerase activity
Mus musculus, Gene Ontology annotations

Catalysis of the reaction: aldehydo-D-ribose 5-phosphate = D-ribulose 5-phosphate.

Identifier: GO:0004751
Synonyms: 5-phosphoribose isomerase activity; D-ribose 5-phosphate isomerase activity; D-ribose-5-phosphate aldose-ketose-isomerase activity; D-ribose-5-phosphate ketol-isomerase activity; pentose phosphate isomerase (PPI); phosphopentoseisomerase activity
Parent terms: is a intramolecular oxidoreductase activity, interconverting aldoses and ketoses
Aspect: molecular function
Evidence codes: IBA biological aspect of ancestor; IDA direct assay; IEA electronic annotation; ISO sequence orthology

Genes annotated directly (1):
- Rpia (ribose 5-phosphate isomerase A): enables, IDA (part of pentose-phosphate shunt; occurs in cytosol) PMID:5360673; IDA PMID:7758956; IEA; IBA; 1 more
